SMAD9 (SMAD family member 9)
Homo sapiens, ChEA3 tissue library, lung

Content: genes co-expressed with the factor in samples of this tissue

Co-expressed genes (300):
HACE1, GRIK4, SOX5, PBX1, FAM153CP, TCEAL3, RUNX1T1, EIF1AX, CELP, CLIC4P1, TCF4, DYNLL1P7, KANK2, GNAI3, RPL21P42, RP11-648O15.1, SPATS2, PPP3CB, CTC-425K20.1, RP11-367G18.2, CADM1, LYRM2, RP11-23E10.4, IRAK1BP1, FARP1,
TARM1, RPL21P66, CTD-2550O8.5, BTBD10P1, ZNF605, GPR82, USP48, CTD-3214H19.12, ADGRL3, ZNF662, CSRNP3, ROBO2, GAL3ST4, RP3-403A15.5, SREK1IP1, SEMA6D, RWDD4P1, RIMKLA, NTNG1, ELAVL4, THAP3, RPL32P3, CTC-539A10.7, EIF2AK2, AC073065.3,
RP11-203F10.6, HVCN1, RPS15AP11, DACH1, ZNF616, IZUMO1, IZUMO2, PEX5L, TMOD2, IPO7P2, PPEF1, DNAJC16, NUFIP1P1, C12orf43, IPO5P1, TBX5, RGS22, ZNF219, PTGR2, DCHS1, ST18, RAPGEF4, ST8SIA5, RFTN2, APCDD1,
TBCEL, LIMS2, KIAA0408, AC004953.1, PDZRN3, ZNF334, SLC25A30, TAGLN3, LRCH2, SERTM1, DOK6, RNF182, RP11-34P1.1, CNN3, TCF21, GJC1, RP11-737O24.3, WNK3, ARHGAP28, SLC4A8, LAMA4, ZNF620, DLC1, ISL1, PROX1,
GAB1, NPY6RP, MIB1, RBMS3, PLPPR4, CLVS2, GHR, PPFIA2, SCN7A, ADGRB3, LGALS1, NOL4, PLEKHH2, FRY, NACC2, TEK, RP1-99E18.2, MRPL47, AFF3, ZC3H8, C14orf132, PTN, MAPK4, CADPS, SH3GL2,
ARHGEF15, LIFR, CALCRL, RPL21P126, MASP1, PTPRD, NDN, KCTD12, SEMA6A, FADS6, KCNMB2, CNRIP1, NLGN1, FAM171A1, KCNH5, FZD3, BMPR2, SNX22, MAN1C1, PTPN21, TTC8, TIMM23B, IMPG1, EDNRB, LHFPL6,
PBRM1, RPL15P3, SOX11, ZNF684, RCL1, ZNF532, ZDHHC14, AC013399.3, PAPOLB, TTLL7, DPYSL2, PDE4C, RP11-804M7.1, SMAD4, KCNT2, ANKRD11, PRDM6, TRBV23OR9-2, GRIA1, KCNH8, CDO1, MPPE1, GUCY1A2, HECW2, LRRD1,
ABCA8, RSPO2, STARD13, NREP, FZD1, HOXB5, PAQR7, ZNF439, OLAH, KAZN, NCKAP5, TUBB2BP1, DACT1, PLAG1, NHSL1, MYH10, ST8SIA3, STXBP5L, RXRG, HAP1, ZNF704, ZNF711, AMPH, SPHKAP, FUT2BP,
AGBL1, ADGRL2, SHROOM4, ANK2, ASXL3, RALYL, FXYD6, ADAM22, GLIS1, ZYG11B, STMN1, ZNF426, ZNF24, STXBP6, CLSTN2, NPHP3, PGR, NR2F1, ZNF423, ITGA8, ZNF264, RXFP1, TFDP2, PXMP4, AC012454.4,
NKX2-2, ZNF536, SGIP1, ATG10, MEOX2, HSP90AB7P, PIEZO2, APBB2, ARHGEF26, PYGO1, ARMCX4, TMEM132C, STON1, ZNF350, IRAG1, DENND2A, ZEB1, GPR6, FRA10AC1, TTC28, RIT2, MYLK, EDNRA, C1orf21, ZNF135,
ZNF490, KCNA1, NCAM2, C1orf94, TBX3, GAS7, UTP14C, PSIP1, RPL21P67, BTBD3, FBXO24, TRMT10B, CCDC177, AMMECR1L, AMER2, KIDINS220, DNASE1L3, RFX4, PABPC1P11, PPM1E, PHACTR2, C1QTNF7, OLFML1, FAM162B, MAPT,
AP000357.4, TCEAL2, NAALAD2, ARMCX2, ARHGEF10, ADH1B, GHRH, STARD9, IGSF10, PARVA, JAM2, MTND2P12, WNT2, SASH1, PDZD2, FAT4, TSPAN12, DGKI, C1orf198, NYNRIN, RPS4XP3, BMP5, PREX2, TASOR, FAT3
